GO term: selenide, water dikinase activity
Species: Macaca mulatta
Database: Gene Ontology annotations
Description: Catalysis of the reaction: ATP + H2O + hydrogen selenide = AMP + 3 H+ + phosphate + selenophosphorate.
Identifier: GO:0004756
Synonyms: selenophosphate synthase activity
Parent terms: is a kinase activity; is a phosphotransferase activity, paired acceptors
Aspect: molecular function
Evidence codes: IBA biological aspect of ancestor; IEA electronic annotation

Genes annotated directly (1):
- SEPHS1 (selenophosphate synthetase 1): enables, IEA; IBA
